Gene list: Primary microcephaly-epilepsy-permanent neonatal diabetes syndrome ORPHA:306558
Species: Homo sapiens
Database: Enrichr library Orphanet Augmented 2021
Set type: genes associated with a disease
Resource: http://www.orphadata.org/

Genes (101):
- AIMP1 (aminoacyl tRNA synthetase complex interacting multifunctional protein 1)
- AK6 (adenylate kinase 6)
- ALG5 (ALG5 dolichyl-phosphate beta-glucosyltransferase)
- ANAPC13 (anaphase promoting complex subunit 13)
- ATP5MK (ATP synthase membrane subunit k)
- ATP5PB (ATP synthase peripheral stalk-membrane subunit b)
- C1D (C1D nuclear receptor corepressor)
- C5orf15 (chromosome 5 open reading frame 15)
- CEP20 (centrosomal protein 20)
- CIAO2A (cytosolic iron-sulfur assembly component 2A)
- CISD1 (CDGSH iron sulfur domain 1)
- CISD2 (CDGSH iron sulfur domain 2)
- CNIH1 (cornichon family member 1)
- COMMD6 (COMM domain containing 6)
- COMMD8 (COMM domain containing 8)
- COX16 (cytochrome c oxidase assembly factor COX16)
- COX7A2 (cytochrome c oxidase subunit 7A2)
- COX7A2L (cytochrome c oxidase subunit 7A2 like)
- DPM1 (dolichyl-phosphate mannosyltransferase subunit 1, catalytic)
- EEF1E1 (eukaryotic translation elongation factor 1 epsilon 1)
- EIF2S1 (eukaryotic translation initiation factor 2 subunit alpha)
- GOLT1B (golgi transport 1B)
- GON7 (GON7 subunit of KEOPS complex)
- GTF2A2 (general transcription factor IIA subunit 2)
- HINT1 (histidine triad nucleotide binding protein 1)
- IER3IP1 (immediate early response 3 interacting protein 1)
- KGD4 (alpha-ketoglutarate dehydrogenase subunit 4)
- LSM3 (LSM3 homolog, U6 small nuclear RNA and mRNA degradation associated)
- LSM5 (LSM5 homolog, U6 small nuclear RNA and mRNA degradation associated)
- MCTS1 (MCTS1 re-initiation and release factor)
- METTL5 (methyltransferase 5, N6-adenosine)
- MMADHC (metabolism of cobalamin associated D)
- MRPL1 (mitochondrial ribosomal protein L1)
- MRPL13 (mitochondrial ribosomal protein L13)
- MRPL32 (mitochondrial ribosomal protein L32)
- MRPL33 (mitochondrial ribosomal protein L33)
- MRPL47 (mitochondrial ribosomal protein L47)
- MRPS10 (mitochondrial ribosomal protein S10)
- MRPS18C (mitochondrial ribosomal protein S18C)
- MRPS35 (mitochondrial ribosomal protein S35)
- MTCH2 (mitochondrial carrier 2)
- MZT1 (mitotic spindle organizing protein 1)
- NAA20 (N-alpha-acetyltransferase 20, NatB catalytic subunit)
- NDUFAB1 (NADH:ubiquinone oxidoreductase subunit AB1)
- NDUFAF2 (NADH:ubiquinone oxidoreductase complex assembly factor 2)
- NDUFB3 (NADH:ubiquinone oxidoreductase subunit B3)
- NDUFS4 (NADH:ubiquinone oxidoreductase subunit S4)
- NFU1 (NFU1 iron-sulfur cluster scaffold)
- OSTC (oligosaccharyltransferase complex non-catalytic subunit)
- PDCD5 (programmed cell death 5)
- POLR1F (RNA polymerase I subunit F)
- POLR2K (RNA polymerase II, I and III subunit K)
- POMP (proteasome maturation protein)
- PRDX3 (peroxiredoxin 3)
- PSMA1 (proteasome 20S subunit alpha 1)
- PSMA2 (proteasome 20S subunit alpha 2)
- PSMA3 (proteasome 20S subunit alpha 3)
- PSMA4 (proteasome 20S subunit alpha 4)
- PSMA6 (proteasome 20S subunit alpha 6)
- PSMB1 (proteasome 20S subunit beta 1)
- PSMC2 (proteasome 26S subunit, ATPase 2)
- PSMD14 (proteasome 26S subunit, non-ATPase 14)
- RAMAC (RNA guanine-7 methyltransferase activating subunit)
- RBIS (ribosomal biogenesis factor)
- RNF7 (ring finger protein 7)
- RSL24D1 (ribosomal L24 domain containing 1)
- RTRAF (RNA transcription, translation and transport factor)
- RWDD4 (RWD domain containing 4)
- SEC61G (SEC61 translocon subunit gamma)
- SELENOF (selenoprotein F)
- SF3B6 (splicing factor 3b subunit 6)
- SMIM15 (small integral membrane protein 15)
- SMIM30 (small integral membrane protein 30)
- SNRPB2 (small nuclear ribonucleoprotein polypeptide B2)
- SNRPE (small nuclear ribonucleoprotein polypeptide E)
- SNRPG (small nuclear ribonucleoprotein polypeptide G)
- SRP9 (signal recognition particle 9)
- SUMO1 (small ubiquitin like modifier 1)
- TAF9 (TATA-box binding protein associated factor 9)
- TEX30 (testis expressed 30)
- TIMM17A (translocase of inner mitochondrial membrane 17A)
- TIMM8B (translocase of inner mitochondrial membrane 8 homolog B)
- TIPRL (TOR signaling pathway regulator)
- TMCO1 (transmembrane and coiled-coil domains 1)
- TMED2 (transmembrane p24 trafficking protein 2)
- TMEM126A (transmembrane protein 126A)
- TMEM126B (transmembrane protein 126B)
- TMEM14C (transmembrane protein 14C)
- TMEM267 (transmembrane protein 267)
- TOMM22 (translocase of outer mitochondrial membrane 22)
- TOMM5 (translocase of outer mitochondrial membrane 5)
- TPRKB (TP53RK binding protein)
- TRIAP1 (TP53 regulated inhibitor of apoptosis 1)
- TRMT10C (tRNA methyltransferase 10C, mitochondrial RNase P subunit)
- TSN (translin)
- TXNDC9 (thioredoxin domain containing 9)
- UBE2V2 (ubiquitin conjugating enzyme E2 V2)
- VBP1 (VHL binding protein 1)
- VTA1 (vesicle trafficking 1)
- YIPF5 (Yip1 domain family member 5)
- ZCCHC10 (zinc finger CCHC-type containing 10)
